Disease: neurodevelopmental disorder with language delay and seizures
Species: Caenorhabditis elegans
Database: Alliance of Genome Resources disease annotations
Description: An autosomal recessive intellectual developmental disorder characterized by early-onset seizures and global developmental delay with intellectual disability and speech delay that has material basis in homozygous or compound heterozygous mutation in the TIAM1 gene on chromosome 21q22.
Identifier: DOID:0070444
Synonyms: NEDLDS; TIAM1-RELATED CONDITION
Parent terms: is a autosomal recessive intellectual developmental disorder; is a epilepsy; is a Language Development Disorders
Evidence codes: IEA electronic annotation

Associated genes (1):
- tiam-1 (DH domain-containing protein): implicated via orthology, IEA based on TIAM1 (Hsa), sif (Dme)
